single-stranded 3'-5' DNA helicase activity
Candida dubliniensis CD36, Gene Ontology annotations

Catalysis of the reaction: ATP + H2O = ADP + phosphate, in the presence of single-stranded DNA; drives the unwinding of the DNA helix in the direction 3' to 5'.

Identifier: GO:1990518
Parent terms: is a single-stranded DNA helicase activity; is a 3'-5' DNA helicase activity
Aspect: molecular function
Evidence codes: IEA electronic annotation

Genes annotated directly (3):
- CDC47 (DNA replication licensing factor MCM7): contributes to, IEA
- CDC54 (MCM DNA helicase complex subunit): contributes to, IEA
- MCM6 (MCM DNA helicase complex subunit): contributes to, IEA
